Organism: Homo sapiens
Source: Enrichr library TRANSFAC and JASPAR PWMs (part 5 of 5)
Set type: genes with a predicted binding motif of a transcription factor near the promoter
Resource: http://jaspar.genereg.net/html/DOWNLOAD/

Genes, continued:
KRT80, CXorf51A, LOC642929, GPC1, AASS, ARMH4, DNAJC17, TTN, PHF10, RBAK, FAM3A, CCDC144BP, PF4, SLC25A28, TMEM65, SAMSN1, ENTREP1, LOC152225, FOXE1, BDNF, PCOLCE, OR51A4, SPTBN2, TMEM95, RPS6KA6,
CSGALNACT1, CACNG1, PLA2G5, ACTN3, SYT9, MYDGF, LYPLA1, ECM2, CLTB, BAAT, LOC100130855, GNRHR2, UTP11, RPSA, IGF2BP3, GSDME, NPRL3, USP13, SNORD117, MIR1973, LOC400940, MBL1P, DUT, FLJ42351, LATS2,
MIR548I1, PYY, SPATS2L, TMPRSS2, LOC401387, RALY, PPP3CC, GSTM5, CYRIB, ZNF846, GFI1, ELL3, MROH8, NYX, LOC730101, GABRR3, U2AF2, SLC19A2, AGFG2, PDP1, JKAMP, ASPM, MIR503, TRMT13, UPRT,
ADGRG1, KRT84, ERO1B, BMS1, TIMM21, GBP3, CRABP1, LOC731779, FLVCR1-DT, LEPROTL1, OR8H2, CTBP1, TAFA2, MAP6, TMEM79, ALPP, NRG4, ACTN2, SGO2, MTMR1, GLP1R, LHB, OR5AS1, MIR1245A, CDIP1,
CBFB, LOC400927, EXOC4, EXTL2, OR2T33, QSER1, KRTAP20-3, TMEM230, PLIN1, CCDC54, ZNF789, EXOC2, GUCY1B2, OARD1, RPL13AP3, FHL2, TNFSF10, GGTLC1, RXRG, TAF2, CXorf65, SF3B6, TBL1XR1, PCDHGB2, NBPF15,
MIR597, MILR1, MYO1A, COL16A1, GAK, CSRNP3, GABRA5, UBE2D3, LOC645166, ANGPTL2, LOC646903, VPS53, TAF5, NR2F2, MIR888, SHISAL2B, OR10G8, SULT2A1, DNAJC27, SMARCA5, TRO, ITGB1, COL6A5, NR1I2, ZC3H3,
ARSK, ARPC1A, SLX4, RUFY2, PIP5K1B, RMP64, CCDC88A, DLC1, NDUFS4, RPL21, SLC29A2, CDK2AP2, SMIM24, MIR1244-2, RPL23AP53, CENPVL1, TCF12, PPP2R5B, SNORD1A, ARPC1B, ANO2, ANKDD1A, LOC100132077, NAE1, UGT2B7,
FOXJ3, DIP2B, SLC52A1, BMERB1, PCDHB11, SASS6, SLITRK3, ZC3H13, SNORD30, SYT1, CDC50CP, CDC50A, CNNM4, PRAMEF3, COMMD2, TBCE, APOO, SLC16A9, TCP11, MSL3, IPO8, TRIM21, CDR2L, MTHFD1, IWS1,
LOC645591, FBXL7, DNAAF10, MRPS17, MIR3125, SPRED3, MIR3127, OR2M2, SPATA2, ZNF91, EXOC5, TMEM183A, MAB21L3, LOC728622, ABCG4, RABAC1, TBX15, KDM2A, MFAP4, CCDC43, EIF4A1, SAP18, HEATR9, SF3A2, IL13RA2,
LOC339822, NGLY1, SYS1-DBNDD2, LRR1, PCBP2, SLC38A9, LOC731424, MEP1B, BTN3A2, TCHH, ASH2L, SPRTN, MIR302C, NFIL3, PDCD10, SDR16C5, MEX3C, DDO, ICAM1, MCL1, FAS-AS1, OR7E156P, ZSCAN23, PDCD1, ADAMTS13,
SMS, WBP4, PRDM14, SNORA10, NUTM1, SIRT1, GAS2L3, HACD4, WHR1, KIAA1755, DNAH14, RERGL, CAB39L, NXF5, TRAM1L1, MIR375, TRIB2, H2BC15, BBS10, MIR508, BCHE, HIVEP3, UBE2J2, PLAAT5, MIR31,
SNORD115-40, NR3C1, PSG6, SLC16A1, CYP2R1, TAF10, GSK3A, SERF2-C15ORF63, IFNA8, FITM2, CDH20, USP5, LOC729176, FJX1, DCLRE1C, CFL2, PRKACG, SNORD5, MIR3180-4, CIMIP1, EFCAB13, CSDC2, PDXDC1, ATP8B1, ZC3HAV1,
TUBE1, GTF2H1, H2BC6, CDC42, SERF1B, PTPN23, TMEM233, TNIP3, MIR3187, ANKRD18A, BLOC1S3, DRC10, H2BC26, CKLF-CMTM1, PKN1, DHFR, ZNF641, PPBP, ICE2, NR2C1, DDX59, RFPL3S, SLC36A2, FER1L6, NRROS,
FUBP1, C9orf78, CPLANE1, PTPRVP, G3BP2, LRSAM1, LOC574538, TRAPPC6A, MTF2, RGPD1, IL13RA1, OLIG1, SNORD73A, RPL23AP64, MFF, DCAF8L1, LINC00115, OR2D2, TAF1C, OR51G1, RICTOR, PXK, FNDC4, OR5A2, KIF17,
ZDHHC5, CYP2C19, ANGPTL1, PNISR, KLHL3, FOXK2, TIMM17A, TNFAIP1, NFKBIB, TMEM33, ANKRD29, C2orf69, CD109, CEP15, MGC45800, PCOTH, SEC14L1, MIR3191, SNAR-A12, ACVR2A, RPL31, PROM1, HHAT, HNRNPH3, MICOS10,
COL11A1, LOC283314, ALOX12, FAM99B, KRT10, SLC6A14, CTDP1, HFM1, LSMEM1, TRIB1, LOC84856, CD8B, PGCKA1, ZNF442, RFESD, YAE1, SLC28A1, VGLL4, SAMD4A, STX7, CYC1, GALK2, LOC162632, ERICH4, PCMT1,
MYH6, GALNT11, MIR3157, MIR519C, PIGX, PLPPR4, LOC100130950, TRADD, ERP44, LRATD2, WDR26, NCF4, MIR3914-2, SNAR-A13, ATP5MGL, ZNF735, LOC389765, FRMD4A, RNF19B, COPS4, PDHX, PRR20A, PPP2R5C, MIR329-1, APOC1,
WNK2, ARID5B, CDPF1, PDK1, RETREG2, ACOX2, LOC283440, POU3F1, WASHC3, HSD17B12, PMS2P11, KIF20A, TRIM50, CARD11, NUSAP1, EID2B, MARCHF2, DCLRE1A, ITGA4, BHMT2, FOXD4L6, RPUSD3, DCAF7, ATF5, TRIM10,
BPHL, SQOR, LOC100294362, NDUFA3, RTL4, JMJD7, FSAF1, DTX4, PMCHL2, OR2V2, PLLP, FAM182A, PSTK, EIF2B2, ATP2A3, NRIP2, NAA40, LY6E-DT, SLFN14, MIR1233-1, ANKRD36BP1, MRPL9, IRAK2, PMAIP1, TGIF1,
MAPK4, FAM184B, DACH2, ATXN3, CHODL, FADS6, ATXN1, PCGF6, SRRM3, APOC4, MST1P2, SPANXN4, HPCAL4, ABCC5, GDF15, POU5F1, TBCK, GABRA1, CTPS2, UBE2V2, NUMBL, ANXA5, THBS2, SLC6A9, LENG8,
GINS3, MNS1, KIFBP, LOC121952, TGFB1, MAZ, LOC286367, CYP2A7, MED20, CD99P1, MIR520H, TANGO6, AUTS2, AMELY, ZNF404, SPATA31A6, ATP5IF1, IFITM4P, CCL13, SPO11, SLC5A10, POLR1B, NDUFA1, CLEC4E, ACTL9,
ADCYAP1, RAB4B-EGLN2, APRG1, ZNF624, FCGR2A, MAP2K4, RUSC1, GLRA4, CTSC, APOC1P1, OIT3, FHOD1, LY6G6F, FBH1, UPF3B, C1orf74, SUGP2, MIR204, UBA7, SCARNA3, ATXN2, ZEB1, CHCHD6, MIR3665, CALB1,
PTPRG, CIZ1, MIR645, LOC645431, GNG4, LINC01599, SNORD38A, ARMC7, ZNF667, INPP4A, SNORA80E, YY1AP1, FAR2, IPMK, TGIF2LX, H2BC11, CMTM3, XAGE1B, LOC153910, ZBTB5, DPF2, FLJ32063, APOC3, ZNF273, GOLM2,
HDGF, SNAR-A6, ZFYVE16, ADGRA2, RBL2, PDIA3, PTDSS2, ZNF564, C9orf40, LOC100132287, NHSL1, EPM2A, CXCL17, SERTAD1, CTDSP1, VPS13D, VNN2, UBXN11, ASIC5, MSTO2P, DDX28, MROH7, ALOX5, SPACA4, MIR1279,
TES, ACE2, CLCA4, MIR1297, WWC3, MROH2B, EML3, ARHGAP21, PDE1C, SP140, MIR3192, DNASE1, MIR548F3, SNX14, SGSM1, PHLPP2, PAXIP1, ZNF81, SERF2, PRKG1, NDRG1, TECR, BPIFB1, HNRNPA3, FIGLA,
PALS2, LOC647979, VRTN, LRRC8C-DT, H2AP, H3C10, KRTAP20-1, REPS2, VSIG1, LOC728129, PF4V1, SCIN, TPRA1, KRTAP6-3, ADCK1, NXPH4, MED17, CNOT6L, LOC389791, MIR1200, TMTC2, SAMD13, LOC100129316, IKZF2, DIO2,
ACKR1, TTC17, USP38, NKTR, SELENOF, MESP2, HYAL6P, SOWAHD, TEAD4, MAPK13, INTS4P1, SLC35D2, AURKAIP1, FASTKD3, AP4M1, H2BC17, NUTM2D, CCDC30, PLCG1, PJA1, GSTT1, FAM138E, PATL1, H2BC4, IGLL3P,
MALAT1, EVX1, EMC7, GPR146, NUDT5, KIR2DL4, KRT5, VPS41, CABCOCO1, SRI, RAP1GAP, RELL1, PUS7L, SCARNA7, PGK2, VDAC1, NEXMIF, NDUFB10, OR8G2P, CCDC120, IGSF1, CGRRF1, MAGEB6, ANKRD45, CLDN16,
PPAN, TYMSOS, TUBA3C, LOC401397, EEF1E1-BLOC1S5, ARR3, DBIL5P2, CDC42SE1, CADM2, GLUL, MOB4, WBP11, COL6A4P1, CENPN, HPCAL1, ZKSCAN2, NFIC, LRRC8A, ZFYVE19, SNORD31, CXorf38, C1orf94, SLC30A4, DELEC1, OVCA2,
ARIH1, SNORD59A, TRMT61A, LY9, CCPG1, KLF17, WIPF3, TIPE1, MOK, DUXA, RABGGTA, ABCC1, ETV6, COA3, SP8, GNGT2, MIR9-2HG, MLF2, FOXF2, MAP1B, MIR4327, DGKZ, ELOVL3, UROS, PYDC2,
LOC401052, CLEC4D, PCDH18, MTO1, MECOM, ZNF804A, GAS2, PKIB, STK32A, DOCK5, CGB8, RLBP1, CMPK2, TUBG2, PPIAL4C, MFAP5, PXDNL, GRB2, BCLAF1, SAAL1, TYMS, BEND7, POTEF, GNG5, PLP2,
H3C13, SRR, CEP63, ARRDC3, TMEM134, WT1-AS, G6PC2, MIR3183, LPCAT1, KRTAP6-1, PPP1R17, TTC3, OGG1, GOLGA6L5P, CFAP95, UNC5D, SHLD2P3, ODR4, CCDC140, KLC3, DDX11L9, FAR1, LOC100132741, TRIM2, METTL2B,
PNKD, ZNF860, OMG, LOC147727, SH3GL1P2, PRR11, KLRF1, SERTAD3, CCN2, FANCC, NR0B2, OR4F4, CSNK1G1, FSIP1, TMEM232, OR1I1, ZNF680, FUT2, ACTMAP, PCDHGA5, SNORD114-12, LXN, UBE2S, MIR3156-1, PSMC3,
CREM, GVINP1, MIR4263, CSTF1, ARHGDIA, SOX14, ARHGAP32, PLSCR3, ORMDL2, CFAP91, OSTN, CFAP73, MCCC1, CSF2RB, BPIFA1, ADAMTSL3, GZMB, TESPA1, FADS1, ARHGAP17, SLC35G2, CKS1B, POC5, FCRL3, KCNN2,
DNAJC25, H4C6, SNORA1, WDR81, FAM78B, MIR34B, CRADD, EXOC3L4, AIFM1, RBMXL1, ODAM, RBMS1, RDH11, GLRX5, TMEM51, FRS3, ORAI1, ZNF607, RIMBP2, MAGI2, TRIM49D2, HPS1, LOC389043, CPSF1, DRG1,
XKR9, MROH1, CDC123, IFT46, UNCX, MAP3K21, ODF2, GC, ACP1, MIR3907, TTTY6B, B3GALT5-AS1, UMOD, SNORA70G, TRPV4, STAT3, SLC22A9, MIR1288, DNASE1L1, C11orf16, HOXA11, PDILT, ANXA8L1, TLL1, BLOC1S1-RDH5,
SESTD1, SRSF5, DACT2, RETREG1, CNOT2, HPD, SNORD115-5, OSBPL7, NHLRC1, TBPL2, DHDDS, MIR507, STK10, DYNLT4, APOBR, ERV3-1, CBS, PAQR7, RAD51AP2, WFDC6, IFI44, BMPER, CDK15, STK25, ESYT3,
LARP1, SLC35F5, PCNX2, OR6C76, WIPI2, KCNIP3, RAD51, SPATA6, ATAD3A, MIR660, CAD, ITGA1, PGA3, BUB3, MIR3918, ACOT9, ZAP70, LOC100505964, KCNE1, NCKAP5, SNORD99, HEPH, SLC1A5, SAMTOR, GPS2,
RBMX, KRABD2, PKLR, PRKACB, NEK4, CYP2B6, ZNF235, IRAK1, COX16, EVI5L, PDLIM2, KIF3A, PEX11G, UBE2Q2P1, PLAAT3, OTUD3, IPO11, MIR326, CARMIL2, SEC24C, CCNE2, S100G, MIR99AHG, PROZ, INPP5J,
SPRY3, ZNF599, SLC12A6, CYP7B1, CYMP, LACTB, BACH2, MPC2, KLHL1, SNORD4B, MIR592, CCDC69, COG4, IGFN1, CEP57L1, EMX2OS, SEPTIN3, RAB1B, BLVRA, YWHAH-AS1, YIPF1, ZKSCAN7, ACSL5, BBS9, ZNF716,
DCUN1D3, TMEM51-AS1, NAT2, KRTAP21-3, OLFM3, KIF6, SNORD114-11, BROX, SEMA3B, PSMB1, RPL10, IFNAR1, MSRA, SPATA31G1, OR5M3, KNG1, VIPR1, OR8B12, DCHS2, SUN2, TNFRSF10A-DT, PSMD4, RAI1, BCYRN1, SLC22A15,
PRSS37, LDLRAP1, LOC100132288, SLC66A1LP, MYOM1, B3GNT7, ZZEF1, TRAPPC2L, OR10A3, MIR506, ZNF362, CDKN2A-AS1, CDK6, TLR2, ASIC4, LOC728730, RPS27, MIR454, RAB3B, TMEM63A, LGALS3BP, COX20, SERPINA11, KIR3DL1, PDC,
BCAN, BRCA1, MTRNR2L6, CGB3, GOLGA6D, SH3BP2, SNORA35, TTL, BBS7, CRHBP, URGCP, SATL1, PSD3, PTGS1, CSNK1A1P1, ADAM20P1, LRRC20, CPQ, GPALPP1, UCK1, SDK2, SLBP, SPACA5, ATG14, ADAM17,
TMEM182, NGF, PRND, TTTY9A, ADAMTS10, MIR4312, C19orf48P, RPL39, BCKDHB, LEFTY2, TIGAR, ANKRD50, LOC100128023, CCT8L2, LOC100129794, PRKAG3, YBX3, ORC3, PUM2, PHYHIPL, KCNJ15, COIL, LRRC8D, HLA-DRA, MYO6,
BAGE2, TCTN3, TBCD, KLK13, CAMKMT, MRPL48, BAGE4, OR2D3, DND1, PDGFRB, SERPINA6, CREB3L2, PSG9, TSHZ2, GP5, ATAD3B, RABEPK, MFAP2, PPIEL, TMEM138, GALNT13, IP6K2, ELOVL1, ADAMTS8, SH3BGR,
COA8, ZCCHC12, ESR2, UBTF, LOC93432, MOB3B, NBPF9, MIR1252, ACTRT1, ZSCAN1, HERC2P3, ABHD18, PIERCE2, SUGT1P3, MTMR11, GPATCH2, LOC100422737, TMEM98, LOC283299, HAPLN1, SORD, WASF3, THAP4, LOC100130954, LOC100190986,
PIPOX, CSTL1, DHRS4L2, SCRN3, ABHD5, MIAT, CFAP161, PGS1, MSI2, AIP, LOC100505876, ETV7, PPID, LOC100129480, HOXC10, RBM46, GATAD2A, MIR3199-2, RHPN2, PROS1, MIR101-1, ADAMTS9, HNRNPLL, LOC220980, FBXW9,
LRRC37A4P, RPL17, FLJ16779, MAGOH, PTS, SFXN5, QTMAN, ATG4A, MIR3922, SLC10A5, HIPK1, IL27RA, LOC100505918, GUCY2D, LOC254128, MYBPC2, UBE4B, PRKCI, ROR2, KLK3, NHSL2, IL17A, TNRC6C, INPP5A, CYBC1,
BOD1L1, SNORA5A, PSMA7, THNSL1, WDSUB1, GCNT1, H3C1, ST20, NOTUM, ZNF699, LOC100533997, SNORA24, TMSB4Y, UBE3A, PCDHGA10, OR1B1, DMXL1, SNORA3B, PRSS58, SAMD15, SLCO6A1, LEFTY1, ASXL3, MKNK2, RANBP9,
SEMA3G, DPP4, SPINT3, ATF2, LOC388242, TK2, PLRG1, RPAP3, CDC42BPB, UNC5A, OR5J2, ZBTB44, VEGFB, TENT5A, NAB2, SLC25A15, NLRP1, GGPS1, EEF1G, MIR300, MNX1, SF3B5, CASP8AP2, PLEKHA2, MRPL37,
LOC100133920, URGCP-MRPS24, LOC100130155, COL13A1, HOOK3, PRTN3, TMED10P1, ZBTB42, COX11, COG3, TRIM43, MIR3140, ZNF14, TTC27, TEKT5, TSPOAP1, FAM90A9, KCNG3, TRIM69, NPAS2, CIPC, HMGA1P7, CPOX, FAM74A4, PSME2,
LOC728640, ADK, ZC3H7B, MTCH1, LYPD4, SMC4, ZBTB49, LURAP1, LIN7A, ZNF397, NKX2-4, PRAG1, SNORD68, PLA2G12A, OR2T10, BTBD9, PCBD1, PLEKHA4, RCAN2, OR5T3, KCNRG, NKRF, ING3, LOC729723, CYTIP,
SPANXA1, PTGES, PCSK1, INTS13, CEP295, ABCF1, RIMS4, CES1, GGH, ECT2L, C7, ARMCX5, BCAT1, HMCN1, CAPS2, OR4C13, CIDECP1, C5orf15, RPS29, SPRR2B, DBF4, MAT2B, MPHOSPH9, MAFA, IQGAP3,
SNRNP27, TSPYL1, OTX2, NYNRIN, GPR21, ZNF804B, BAIAP2L1, ZBTB4, MUC16, TRIM55, FAIM, ZC3HC1, ZNF271P, PKP3, IMPG2, L3HYPDH, MIR4295, P4HB, CKAP2, MIR4265, POTEH, ZNF334, CD7, PCDHA7, CDC42EP2,
CLEC18B, CPLX4, CAMLG, ANP32A-IT1, LTO1, RBM47, RIMOC1, PHF21B, MTRNR2L4, MIR1539, RAD9B, COL23A1, HLA-F, LINC00526, CYP11B1, HYMAI, STRA6, RPUSD2, BDH1, GYPA, LHX8, TNFRSF10C, ZSCAN30, DLAT, SPDYE8,
ARF5, FZD10, HSF2, LINC00112, AKIRIN1, FSD1L, FGF9, LOC348926, CDK5RAP3, ZNF611, TAF7L, CUL1, SLC22A1, OGFOD1, PREPL, UBTD2, PIWIL2, TLR4, TMEM200A, AWAT1, ANO3, PLD6, LOC392196, ZBTB40, ACD,
PHF24, H1-10-AS1, KIF23, CATSPERB, PPP1R21, POU5F2, LOC644669, ESCO1, LRRC49, GNG7, ZC2HC1C, PARP4, RLIM, SNX8, TMEFF1, PPARGC1A, SLC7A10, MIR4317, ANKRD31, LOC100049076, TMED7-TICAM2, PPP4R4, LOC100129387, OR10Z1, CLUH,
LOC441495, NUDT12, STK4, SNORA59B, MED13L, UPP2, LUZP6, ZNF813, LOC728613, LOC283038, WDR83OS, SDC2, DNAAF11, C17orf107, ANKRD27, C1orf210, MIR1471, LYSET, ZNF669, GTF2H3, VARS2, OPN1SW, ADIPOR1, SLC25A25, PRIMA1,
CKMT2, STRA13, PARG, SOCS2, PRPF40A, LOC100134713, STON1-GTF2A1L, CALML4, GPX1, SLC37A4, BEX2, MMRN2, SNORA54, MUC22, MANEAL, CEACAM21, TAS2R41, PRSS3P2, TACC2, LOC100272217, SERINC1, IL25, LOC148824, PKD2L1, LOC440104,
PKP2, CCDC92, ACTC1, MED25, RPSAP52, FAM218A, RBMS3, SPON1, MATCAP2, LGALS9B, FAH, GPR32, APPL1, PPP2R3A, PPP1R12C, DLG4, AK3, CCL14-CCL15, SGSM3, CBFA2T2, CFAP144, CCDC121, OR52A1, RPS6KB1, NIFK,
SPRR3, LINC00290, CSN3, SIKE1, LAIR1, MIR1913, CDK4, GOLGA6B, DFFB, OR52I1, MMP11, PBX1, NDOR1, ADARB2-AS1, TSR2, TMEM245, XKR6, RNY5, NUP93, NDUFB6, MED16, GNAI2, NUDT2, NPC2, MFHAS1,
LOC100306975, TUBA8, EPB41L5, SPATA9, MYH11, DDR1, LRCH1, MTHFD2, BCO2, NRBF2, ZFPL1, FMO5, C1orf216, NPPB, KLHL27, B3GALT2, ENOSF1, MAOB, TNR, CLP1, MIR181A1, SMIM8, NALCN, SIRT7, SFTPA2,
EI24, MIR1304, FDX1, SNHG9, HERC2P7, RAB11FIP5, CASP8, KPNA2, RRP15, SET, LOC100302650, MED13, DNAJC6, SLC51B, C11orf68, ACSM5, SALL1, SHISA2, MANBA, CCDC146, RBM33, LOC100132163, SNORA6, PAH, POLR2J,
RPL26, SURF4, BBOF1, UGT8, LOC100129055, RPL7L1, CXCL9, CPNE5, SAMD9, P2RY4, RALBP1, SLC46A3, BIRC2, SNORD116-9, CABLES1, MEF2C, MYADM, SFPQ, CROCCP3, DUOXA2, CTSS, MIR4283-1, MAP1LC3A, EAPP, WBP2,
CEACAM22P, LOC100499177, CCDC81, SYCE3, S100A14, POMC, LOC100499405, TMTC3, GHRHR, CSF1, CD274, RNF38, CITED2, CRNKL1, MYH2, PCDHA5, CLEC6A, TCF3, MIR147A, PYROXD2, FTO, FAM110C, MIR130A, OR51B6, MSL3B,
DPP9, SNORA53, SNORD116-25, NACA, TNMD, FLJ13224, MPV17L2, GOLGA8A, CMIP, OSBPL6, MPP1, CYB5R5, LCT, PKD1L1-AS1, WDR1, STING1, ME1, GPR12, PATE3, RAB37, RNH1, TPRKB, SMARCA4, KRTAP13-2, LRRC8B,
NCAPG, NLRP4, SMPDL3B, SUPT16H, SNORA81, CLIC5, MIR1470, DDX51, LINC03040, MIR614, ZNF407, PRRG1, ARPP21, ICA1L, EFHD2, IL18RAP, FETUB, PRTFDC1, SNORD116-20, RAB9A, SLC25A45, RAB4B, NFKB2, PARM1, HCG26,
PPFIBP2, TRPC7, AQP8, DARS1, LOC644961, CHRNB4, PIDD1, LENG1, HBG1, PIMREG, PGPEP1, ONECUT3, OGFOD2, ICE1, RPL39L, ZFP91, CSE1L, DDHD2, COG6, RELCH, COPS3, NECTIN1, SOS1, GJA9, MIR433,
RNF40, CDC42EP1, ATOSA, MIR1206, PNMA8B, YPEL2, MIR3650, FBXO11, METAP1, TENT5C, ZBTB47, ELOVL6, PRMT9, RUSC2, TENM2, CCDC27, MMP23A, ABCC6P1, C6orf52, SNAR-A7, FIGNL1, ARHGEF28, XGY2, SNAR-C4, SCARNA10,
OCLN, SOS2, KLK12, PPIC, LOC100132146, ZCCHC18, RND2, C11orf86, PCDH1, BRD7, CLDN24, FAM32A, TMEM231, MIR711, CCER1, LOC151534, NPY1R, MORC2-AS1, OSBPL1A, CCT2, BTLA, TRIM40, AKR1B10, ALKBH4, PLD5,
ARHGEF3, FAM13C, NAF1, DLX1, PLK4, TOX3, MIR548H2, SPEG, KIR2DL3, LMX1A, DLL4, MACROH2A2, MCF2, SULT1A1, DSTN, P2RX6P, COX18, MT1F, CFAP276, OR4M1, DDA1, SOHLH1, FAM131A, LOC285547, CLCNKA,
LOC144742, BID, SLC25A1, ZNF526, PLP1, GNB2, EEF1E1, RAP2B, LOC143188, LAD1, SNORD46, ZFX, IL23R, SLC46A2, LOC144486, ATP6V0D2, SNORA19, HYAL2, SNAR-A14, FOXO3B, KLRD1, PRPH2, SNORD114-10, DEFB125, EXOC3,
ISOC1, EGFL6, UBR3, RNF14, FOXRED2, CHML, CEP135, ZNF815P, LOC728377, PPTC7, TLN2, B3GALT6, MMP21, PTRHD1, TIFA, GALC, LINC00905, MLST8, FMN2, APLN, MAMSTR, GET4, MIR26B, SLC35F4, CD276,
LHX6, LRP5L, NR1D1, OR1L1, RAP1B, KAT2A, ADPRM, IFRD1, ORAI3, WFDC10A, DNAJC12, PDZD7, SYCE1, PCDHB19P, HCG9, MIER1, OR5H6, LOC595101, CES3, SOX11, IFNA7, ECE1, HIF3A, CAND1, LOC389705,
KLHL7, ZNF521, BRI3BP, TTLL2, LOC644759, DZANK1, FAM171A1, F11, TRIM29, SLC7A2, INSL5, LGI4, TPGS1, VMO1, ZNF365, CEP44, CYP11B2, OR2G3, C1orf220, TNIP2, RPL18A, ZNG1B, SAMD10, ACP2, ZNF177,
SLC30A5, NLRC4, SULF1, DRAM2, SLC5A8, BEX5, USF2, RNF41, KC6, AGL, LPCAT2, OR2T2, NBPF14, BTN1A1, FRMD4B, OR52W1, UBXN2A, OR1F1, ST8SIA3, C11orf24, LINC02909, SAV1, BCL9, OR2T4, HABP4,
GUCY1A1, ARHGAP28, DUSP12, GLRB, SLC12A4, GATAD2B, LOC646813, ARRDC4, SLC7A6OS, YWHAZ, RNF150, MROH7-TTC4, CES2, HTR4, CH25H, ALDH3A1, MLXIPL, SGK1, EXO5, IQSEC2, INSC, SRPK2, DNAJC13, ZDHHC15, NKX2-2,
C3orf70, FAM184A, SRGAP2, C5orf63, CAPSL, UCHL5, MIR4256, GPR83, SNX31, ATP5MC1, GADL1, SNORD114-8, TBC1D31, PHF8, NLRP7, MIP, FAM107B, MUCL1, OR1L6, FEZF1, ANKRD53, CTH, GOLGA7B, TEX101, TPO,
EGR4, HDGFL1, SLC27A2, TIGD6, STBD1, RESF1, MIR3117, GATB, PPP4R3C, MARCHF10, LRRC17, KIAA0586, TNNT2, LINC00174, FAM133B, CEP78, NCRUPAR, MCM5, WFDC1, ZNF329, FAM47C, NECAP2, ZFP30, CACNA2D4, NEK2,
C16orf78, LRRFIP2, WDR35, GPRC5C, KLF3-AS1, FRG1, MIR1256, USP29, ASF1A, LMO7, ZNF529, MIR373, CPLANE2, UBE4A, ATP5PD, TMEM234, SCYL2, NOTO, ANTXRL, MRPS18B, MT4, LOC151174, CHD3, GAL3ST3, FCGRT,
PRKN, PAPOLA, CNTNAP3, MPPED1, KRT6C, MIR4276, CITED1, HNRNPDL, CCT6A, SLC45A4, H3C4, AHSP, WSB1, GART, UBE2T, LOC100133957, TSN, PCBP3, MIR3178, MIR122, FAM76B, EDEM2, PRKD3, IL36G, PPM1G,
LOC100216001, ACSL6, RIC8A, MIR3945, PCBP4, ZNF492, GTF2F2, LOC100130827, PPCS, ITPRIP, TRIM56, C5orf58, CHMP3, RXFP2, SNORA31, RHOBTB3, KRTAP10-1, CCDC24, DNMBP-AS1, DOCK8-AS1, MIDEAS, ABCC4, LOC91948, STX11, RNF145,
MIR548A1, TMED11P, OR6N1, PRRX1, AZGP1, KIAA1586, TSPEAR-AS1, LINC02389, PANK1, SLC27A1, CCT8, ZNF277, ST6GALNAC3, RCC1L, CCNB2, EXOC6, PNPLA1, GABPB1-IT1, EEA1, MAGED2, LOC347411, GPER1, MIRLET7I, MIR1322, MBIP,
VCY1B, SPSB4, PPIL3, GPLD1, SYNGAP1, KRT85, DPP3, MYEOV, EPM2AIP1, HK1, C14orf119, LOC91316, ZHX1, LDHAL6B, CENPS, CCL4L2, DUSP7, FEM1B, CTAGE10P, PEAK1, RBM48, HSPA1L, LRRC14, DTX2, PLPP6,
MIR7-3HG, FBXL14, PCOLCE2, SNURF, LOC92659, ARLN, NUP42, MCHR2, SNORA68, SPRR2D, MSRB1, WDR46, NANOGNB, STOX1, ALG14, NOX5, TLR8, H3C14, MST1, LINC02381, UBTD1, MIR568, NNMT, NUF2, LMOD1,
GBX1, FAAP24, GPN1, CTNNA3, UGT2B11, CDC42EP5, CCDC149, COX7A2, REPS1, LOC100129858, FBLIM1, VTI1A, FAM187B, UNC5B, LOC150527, IQCJ, DPYD, ARHGAP18, THEMIS, LOC643763, ILK, AFMID, PIK3CA, CYP21A2, SP1,
AQP12B, PNKP, ZFP57, IMMP1L, ARHGEF6, DSC3, USP15, ANAPC15, TMPRSS15, UBQLN3, LOC100287846, ALDH1B1, LOC100144602, OPN1MW, REEP5, SRGAP1, PLCD3, LOC646168, ACAD10, LOC387646, CFAP184, MIR155HG, TPTE2P3, IL22, MED15,
RASA2, CREBBP, ZNF575, DHRS7, YLPM1, TRIM72, OR6B3, ST7-OT3, H2AC14, GOLGA8F, CRPPA, BMPR2, CATSPERQ, LOC642864, LOC100286979, RFPL2, MACROH2A1, ANKRD20A3P, ADAM30, MAF, PGBD3, ST20-AS1, MAP3K4, NRSN2, NR5A1,
FXYD6, MUL1, DNAJC2, SCTR, ZBTB1, TOPORS, SYTL1, CCDC78, DRG2, OVCH1, DMWD, PSORS1C1, PKDREJ, FANCG, ANK1, RASSF10, NOL8, DCST2, LOC493754, OR1J1, OR6F1, CDC14C, JDP2, MIR409, SEMA4B,
BACE1-AS, RASGRP3, LOC284788, PDHB, CBY1, SCEL, EME1, LRRC15, LOC400804, CYP4V2, TBC1D14, ZNF620, MFAP1, LOC158572, ADGRB2, CA12, CLPTM1, PRR20E, WFDC13, BOLA3, MARK1, KLK14, GTSE1, TMEM255B, MED21,
KHDC1, GRB14, ASB2, ZNF211, ABCA15P, TSHB, FSD2, CSRP3, URI1, BACH1, C6orf147, DDX39A, ZYG11B, THSD7B, KLK8, MREG, ADGRE1, ZNF420, INTS3, TBC1D13, FSD1, GNG3, HK3, PGM5-AS1, ZNF300P1,
KCNA10, DRC3, CLPX, AFM, DMTF1, LSM12, EHF, CRIP1, GOLGA4, PCDHB2, KAT14, DNAH9, ZRANB1, YIPF2, SELENOH, SRF, MIR573, GUSBP4, PRKD1, MT1IP, NIPAL1, CDHR2, TOMM22, NOL3, CYSLTR1,
RPL15, LYZL4, DENND2C, GEN1, FAM106A, CAPN14, LOC440700, NR2F1-AS1, ACTR1B, SHKBP1, IRAG2, MIR515-1, LHFPL5, ANKRD34A, KLRF2, CYLC1, NACA2, CERS3, CYB561D2, PAN2, NDUFC1, CDH5, HABP2, ATP6V0B, NCCRP1,
LAPTM5, WSB2, FRAT1, RNF175, OR11H1, GSTO2, KRT33B, MIR421, VWA2, SFMBT2, TRMT10A, RNF20, UXT, MIR1244-1, LGALS12, TRANK1, GPC3, RFX3, SIN3B, OAZ1, ATP10B, MGAM, SNORD115-17, SEC23B, OR14C36,
LOC286135, MAGEA2, MYH14, TLE2, LOC338864, ZNF286A, MFRP, SPATC1L, SLC37A2, FAM89A, KRTDAP, USP46, JMY, TRAPPC2B, LOC100288748, TRIQK, PRX, CTAGE15, MYSM1, TSPAN2, ZNF417, TSC22D4, DLD, KIAA0753, SLC25A30,
MIR4264, OR51M1, UBR2, A4GALT, CDC6, CNTROB, MLC1, MAEL, ZNF69, ACIN1, GPR119, IMP4, DNAJB14, CLDN3, PKD2L2, PROCR, SNORA17B, PDCD6IP, GRAP2, SNAR-H, CFAP410, VPS4B, SNORD17, NNT, PDE7B,
LOC100192204, COL8A1, ARL1, METTL2A, CER1, VAMP3, LOC613037, CUL4B, PKHD1, LOC100268168, PPM1M, USP12, ZNF276, LOC100132352, CEP131, RAB40AL, SLC25A29, LOC729609, FOXS1, BEX4, WEE2, COX7A2L, NFE2, LDHB, PPP3R2,
UBAC2, DCAF1, EMCN, KTN1-AS1, FXYD6-FXYD2, DEFB126, TPK1, GTPBP6, DMRTA1, FUT3, RTBDN, MID1IP1, SIX4, YJU2B, SNRNP35, FAM120AOS, DPYSL3, FCRL1, FBXL16, DNMT3A, PIAS1, TMEM268, JAM3, NTAN1, SORT1,
LRRC8C, BEAN1, PDZD8, LINC00242, CIDEC, ID2B, KLKB1, C1QTNF4, TUBAL3, CHPF2, SIGLEC17P, PARVB, ZSWIM8, CHST8, SNX2, MSR1, BMF, HDHD2, MIR517A, LOC150786, SPATA31D1, COLEC10, SEPTIN7, CTAGE1, TIMM10,
TREML4, NBPF1, PAFAH1B1, TCF25, FTHL17, MAGEA4, PCDHGB7, CSNK1E, RTL8C, SACK1G, GPR4, AGTR1, TP53TG5, LOC255167, CRISP3, ENPP7, CD53, FAS, PPARG, AJM1, SERBP1, ZNHIT3, YME1L1, SNORA11B, SPIN2B,
FBXO40, ELMO1, PIK3IP1, CRACD, CORO1B, IFNE, SEMA6B, DDX5, ULK1, LOC400238, FLACC1, USP47, ALG10, LOC729799, LOC100128098, YIPF4, LRRTM4, GUCY2GP, IFNA10, KLF8, DMAC2, MTMR6, ARSB, MRPS25, P3H2,
ACAN, SYF2, RIPK1, GZMH, HOXA5, DSTYK, ETNPPL, APCS, AXDND1, LMNTD1, MOGAT1

Gene set: FOXC1 (human)
